positive regulation of cell population proliferation (GO:0008284)
Homo sapiens, miEAA, GO Annotations mature

microRNAs (15):
hsa-miR-1290 hsa-miR-132-3p hsa-miR-141-3p hsa-miR-19b-3p hsa-miR-200b-3p hsa-miR-208a-3p hsa-miR-21-5p hsa-miR-372-3p hsa-miR-515-3p hsa-miR-519d-3p hsa-miR-520a-3p hsa-miR-520h hsa-miR-590-5p hsa-miR-657 hsa-miR-711
